# fructokinase activity

Organism: Candida albicans SC5314
Source: Gene Ontology annotations
Aspect: molecular function
Evidence codes: IBA biological aspect of ancestor; IEA electronic annotation

Catalysis of the reaction: ATP + D-fructose = ADP + D-fructose 6-phosphate.

Genes annotated directly (4):
- HXK2 (hexokinase 2): enables, IEA; IBA
- HXK1 (hexokinase 1): enables, IBA
- GLK4 (Glk4p): enables, IBA
- GLK1 (glucokinase): enables, IEA; IBA

Identifier: GO:0008865
Parent terms: is a hexokinase activity
